Organism: Mus musculus
Source: Gene Ontology annotations
Aspect: biological process
Evidence codes: IEA electronic annotation; IMP mutant phenotype; ISO sequence orthology; ISS sequence or structural similarity

Genes annotated directly (4):
- Prkcg (protein kinase C, gamma): involved in, IMP PMID:23185022
- Ghsr (growth hormone secretagogue receptor): involved in, IEA
- Ghrl (ghrelin): involved in, ISS; ISO
- Mtor (mechanistic target of rapamycin kinase): involved in, ISO

Further genes annotated to more specific terms (24):
Ucn Gpr45 Or4m1 Cartpt Ppara Spx Nucb2 Bbs2 Oprm1 Gfral Cck Bbs4 Adcy3 Agrp Pomc Gcg Nenf Npff Mkks Pyy Gdf15 Mc4r Npy Lep

GO term: regulation of response to food
Any process that modulates the frequency, rate or extent of a response to a food stimulus.
Identifier: GO:0032095
Parent terms: is a regulation of response to nutrient levels
Regulates: regulates response to food
Child terms with annotated genes: negative regulation of response to food (21); positive regulation of response to food (6)
